Organism: Schizosaccharomyces pombe
Source: PomBase single-locus phenotype annotations

Genes whose perturbation gives this phenotype (1):
- peg1 (CLASP family microtubule-associated protein): cls1-28 (amino_acid_mutation, Not assayed or wild type, microscopy) PMID:31615768

Phenotype: unbundled spindle during mitotic prophase
A physical cellular phenotype observed during mitotic prophase (in the vegetative growth phase of the life cycle) in which the mitotic spindle has two poles, but spindle microtubules (MTs) are not aligned into parallel or anti-parallel bundles. Instead, MTs extend in random directions from the asters, and the spindle does not elongate.
Identifier: FYPO:0007123
Synonyms: unbundled spindle during mitotic prophase during prophase of mitotic cell cycle; unbundled spindle during mitotic prophase during vegetative growth; unbundled spindle microtubules during mitotic prophase
Parent terms: is a abnormal bipolar mitotic spindle
